Hypokalemic metabolic alkalosis
Homo sapiens, Human Phenotype Ontology gene annotations

Identifier: HP:0001960
Parent terms: is a Hypokalemic alkalosis; is a Metabolic alkalosis
Child terms with annotated genes: Hypokalemic hypochloremic metabolic alkalosis (3)

Genes with this phenotype in their diseases (11):
- CLCNKA (chloride voltage-gated channel Ka): Bartter syndrome type 4 (ORPHA:89938, very frequent)
- ATP6V1B1 (ATPase H+ transporting V1 subunit B1): renal tubular acidosis, distal, 2, with progressive sensorineural hearing loss (OMIM:267300, 5/5)
- CLCNKB (chloride voltage-gated channel Kb): Bartter syndrome type 4 (ORPHA:89938, very frequent); Bartter disease type 3 (OMIM:607364)
- SLC12A1 (solute carrier family 12 member 1): Bartter disease type 1 (OMIM:601678)
- IKZF1 (IKAROS family zinc finger 1): Stevens-Johnson syndrome (ORPHA:36426, occasional)
- BSND (barttin CLCNK type accessory subunit beta): Bartter syndrome type 4 (ORPHA:89938, very frequent)
- HSD11B2 (hydroxysteroid 11-beta dehydrogenase 2): Apparent mineralocorticoid excess (ORPHA:320, frequent)
- HLA-B (major histocompatibility complex, class I, B): Stevens-Johnson syndrome (ORPHA:36426, occasional)
- KCNJ10 (potassium inwardly rectifying channel subfamily J member 10): EAST syndrome (OMIM:612780, 5/5)
- KCNJ1 (potassium inwardly rectifying channel subfamily J member 1): Bartter disease type 2 (OMIM:241200, 9/9)
- RRAGD (Ras related GTP binding D): Kidney tubulopathy-dilated cardiomyopathy syndrome (ORPHA:73224, very frequent)
